# Mei2 nuclear dot absent from cell

Organism: Schizosaccharomyces pombe
Source: PomBase single-locus phenotype annotations

A cell phenotype in which the cell does not contain a detectable Mei2 nuclear dot complex.

Genes whose perturbation gives this phenotype (5):
- erh1 (protein erh1): erh1delta (deletion, Epitope-tagged protein immunolocalization experiment data) PMID:26942678; erh1delta (deletion, microscopy) PMID:26942678; erh1delta (deletion, microscopy) PMID:31974447
- mei2 (RNA-binding protein Mei2): mei2-F239A (amino_acid_mutation, Not assayed or wild type, microscopy) PMID:41298081; mei2-F644A (amino_acid_mutation, Not assayed or wild type, microscopy) PMID:41298081; mei2-NES (fusion_or_chimera, Not assayed or wild type, microscopy) PMID:41298081
- mei4 (DNA-binding forkhead transcription factor, meiotic Mei4): mei4delta (deletion, microscopy) PMID:24920274
- red1 (protein Red1): red1delta (deletion, microscopy) PMID:26942678
- sme2 (ncRNA): sme2delta1-574 (partial_nucleotide_deletion, Not assayed or wild type, microscopy) PMID:22582262; sme2-DSRless (nucleotide_mutation, Not assayed or wild type, microscopy) PMID:24920274; sme2delta (deletion, microscopy) PMID:9778252

Identifier: FYPO:0003056
Synonyms: absence of Mei2 dot; absent Mei2 nuclear dot; Mei2 nuclear dot absent from cell during meiotic cell cycle; Mei2 nuclear dot complex absent from cell
Parent terms: is a abnormal subcellular component; is a altered level of macromolecular complex
